Curated Gene Ontology annotations of one organism
Evidence codes: ISS sequence or structural similarity

mitochondrial inner membrane (cellular component, GO:0005743)
- mt-cyb (Cytochrome b): located in, ISS

Organism: Dactyloptena peterseni
